Organism: Homo sapiens
Source: miEAA, NPInter mature

microRNAs (1):
- hsa-miR-106a-3p

microRNA set: AC005540.3
